PMC8375304-Table 5.XLSX-Reactome up-regulated-Unnamed 12
Homo sapiens, Enrichr library Rummagene signatures

Study: PMC8375304
Set type: gene sets mined from supplementary tables of open-access papers
Resource: https://rummagene.com/

Labelled up (16):
A1BG, CCT4, CCT5, DYNLL1, H2AC4, H2AC8, HMGB1, HNRNPU, RPL6, RPL8, RPLP0, RPLP0P6, RPS4X, TUBA1A, TUBB4B, YWHAZ
